Disease: erythromelalgia
Species: Drosophila melanogaster
Database: Alliance of Genome Resources disease annotations
Description: A neuropathy that is characterized by intense, burning pain of affected extremities, severe redness and increased skin temperature.
Identifier: DOID:9240
Synonyms: erythermalgia; erythromelalgias
Parent terms: is a peripheral vascular disease; is a neuropathy
Evidence codes: IEA electronic annotation

Associated genes (1):
- para (paralytic): implicated via orthology, IEA based on SCN9A (Hsa)
